Rheumatoid Arthritis
Homo sapiens, DisGeNET, curated associations

UMLS: C0003873
Class: Disease or Syndrome

Associated genes (174):
- SLC22A4: score 0.70; CTD, GENOMICS_ENGLAND; 1 papers
- TNF: score 0.70; CTD; 4 papers
- PTPN22: score 0.70; CTD, UNIPROT; 6 papers
- CRP: score 0.60; CTD; 1 papers
- IL6ST: score 0.59; CTD; 1 papers
- CD28: score 0.50; CTD; 3 papers
- CD40: score 0.50; CTD; 3 papers
- CCR6 (C-C motif chemokine receptor 6): score 0.50; CTD; 3 papers
- FCGR2A (Fc gamma receptor IIa): score 0.50; CTD; 2 papers
- HLA-DPB1: score 0.50; CTD; 2 papers
- HLA-DRB1: score 0.50; CTD; 3 papers
- IL2RA: score 0.50; CTD; 3 papers
- IL6R: score 0.50; CTD; 2 papers
- IL10 (interleukin 10): score 0.50; CTD; 1 papers
- IRF5: score 0.50; CTD; 2 papers
- CIITA: score 0.50; CTD; 0 papers
- STAT4: score 0.50; CTD; 2 papers
- TNFAIP3: score 0.50; CTD; 5 papers
- TRAF1: score 0.50; CTD; 2 papers
- TRAF6: score 0.50; CTD; 2 papers
- PADI4: score 0.50; CTD; 1 papers
- RUNX1: score 0.49; CTD; 1 papers
- PTPN2: score 0.49; CTD; 1 papers
- TYK2: score 0.49; CTD; 2 papers
- PTPRC: score 0.48; CTD; 2 papers
- AGER: score 0.47; CTD; 1 papers
- IL2RB: score 0.47; CTD; 2 papers
- NFKBIL1: score 0.47; CTD; 0 papers
- BLK: score 0.46; CTD; 2 papers
- AFF3: score 0.46; CTD; 2 papers
- REL: score 0.46; CTD; 3 papers
- CDK6: score 0.44; CTD; 1 papers
- CD244: score 0.44; CTD; 1 papers
- MMEL1: score 0.44; CTD; 1 papers
- ANKRD55: score 0.44; CTD; 1 papers
- GATA3: score 0.43; CTD; 1 papers
- NFKBIE: score 0.42; CTD; 1 papers
- DNASE1L3: score 0.41; CTD; 2 papers
- KIF5A: score 0.41; CTD; 1 papers
- ARID5B: score 0.41; CTD; 2 papers
- PLD4: score 0.41; CTD; 1 papers
- ACAN: score 0.40; CTD; 1 papers
- AHR: score 0.40; CTD; 1 papers
- ANXA3: score 0.40; CTD; 1 papers
- CAT: score 0.40; CTD; 1 papers
- CSF2: score 0.40; CTD; 1 papers
- CTLA4: score 0.40; CTD; 2 papers
- RCAN1: score 0.40; CTD; 1 papers
- ENO1: score 0.40; CTD; 1 papers
- HLA-DQA2: score 0.40; CTD; 1 papers
- IFNG: score 0.40; CTD; 1 papers
- CCN1: score 0.40; CTD; 1 papers
- IL1B: score 0.40; CTD; 3 papers
- IL1RN: score 0.40; CTD; 2 papers
- IL6: score 0.40; CTD; 2 papers
- CXCL8: score 0.40; CTD; 2 papers
- IL18: score 0.40; CTD; 1 papers
- MIF: score 0.40; CTD; 1 papers
- MMP2: score 0.40; CTD; 1 papers
- MPO: score 0.40; CTD; 2 papers
- MTHFR: score 0.40; CTD; 1 papers
- NCF2: score 0.40; CTD; 1 papers
- TNFRSF11B: score 0.40; CTD; 1 papers
- ABCB1 (ATP binding cassette subfamily B member 1): score 0.40; CTD; 2 papers
- PON1: score 0.40; CTD; 1 papers
- PTGS2: score 0.40; CTD; 2 papers
- CCL21: score 0.40; CTD; 3 papers
- SLC11A1: score 0.40; CTD; 1 papers
- STAT1: score 0.40; CTD; 1 papers
- TLR2: score 0.40; CTD; 1 papers
- VEGFA: score 0.40; CTD; 1 papers
- CXCR4: score 0.40; CTD; 1 papers
- ADIPOQ (adiponectin, C1Q and collagen domain containing): score 0.40; CTD; 1 papers
- RASGRP1 (RAS guanyl releasing protein 1): score 0.40; CTD; 1 papers
- FOXP3: score 0.40; CTD; 1 papers
- IL23A: score 0.40; CTD; 1 papers
- SPRED2: score 0.40; CTD; 2 papers
- CCN2: score 0.39; CTD; 1 papers
- TNFSF14: score 0.39; CTD; 1 papers
- DHFR: score 0.38; CTD; 1 papers
- TNFRSF14 (TNF receptor superfamily member 14): score 0.38; CTD; 1 papers
- TAGAP: score 0.37; CTD; 2 papers
- IRAK1: score 0.36; CTD; 1 papers
- ALOX5: score 0.35; CTD; 1 papers
- COL2A1: score 0.35; CTD; 2 papers
- GC: score 0.35; CTD; 1 papers
- HOXD13: score 0.35; CTD; 1 papers
- TXNDC5: score 0.35; CTD; 1 papers
- NCF1: score 0.35; CTD; 2 papers
- GRK2: score 0.34; CTD; 1 papers
- FASLG: score 0.34; CTD; 1 papers
- ATIC: score 0.34; CTD; 1 papers
- FPGS: score 0.34; CTD; 1 papers
- IGFBP3: score 0.34; CTD; 1 papers
- PRKCQ: score 0.34; CTD; 3 papers
- PTGS1 (prostaglandin-endoperoxide synthase 1): score 0.34; CTD; 1 papers
- CCL8: score 0.34; CTD; 1 papers
- SOD2: score 0.34; CTD; 3 papers
- GGH: score 0.34; CTD; 1 papers
- PRDM1: score 0.33; CTD; 3 papers
- CP: score 0.33; CTD; 1 papers
- MMP12: score 0.33; CTD; 1 papers
- CD83: score 0.33; CTD; 1 papers
- B3GNT2: score 0.33; CTD; 1 papers
- ACKR3: score 0.33; CTD; 1 papers
- PLB1: score 0.33; CTD; 1 papers
- ADORA2A: score 0.32; CTD; 1 papers
- STS: score 0.32; CTD; 1 papers
- BGN: score 0.32; CTD; 1 papers
- BMP4: score 0.32; CTD; 1 papers
- FKBP5: score 0.32; CTD; 1 papers
- CXCL2: score 0.32; CTD; 1 papers
- HSD11B1: score 0.32; CTD; 1 papers
- RBPJ: score 0.32; CTD; 2 papers
- MMP10 (matrix metallopeptidase 10): score 0.32; CTD; 1 papers
- SMS: score 0.32; CTD; 1 papers
- IKZF3: score 0.32; CTD; 1 papers
- CLEC12A: score 0.32; CTD; 1 papers
- BCL2A1: score 0.31; CTD; 1 papers
- BMP6: score 0.31; CTD; 1 papers
- CAV2: score 0.31; CTD; 1 papers
- CD2: score 0.31; CTD; 1 papers
- CTSD: score 0.31; CTD; 1 papers
- DDX6 (DEAD-box helicase 6): score 0.31; CTD; 1 papers
- GRK6: score 0.31; CTD; 1 papers
- HCLS1: score 0.31; CTD; 1 papers
- HOXD10: score 0.31; CTD; 1 papers
- NR4A3: score 0.31; CTD; 1 papers
- GDF5: score 0.31; CTD; 1 papers
- ABCC3 (ATP binding cassette subfamily C member 3): score 0.31; CTD; 1 papers
- GPRC5A: score 0.31; CTD; 1 papers
- LHX2: score 0.31; CTD; 1 papers
- ABCC5 (ATP binding cassette subfamily C member 5): score 0.31; CTD; 1 papers
- ABCC4: score 0.31; CTD; 1 papers
- PXK: score 0.31; CTD; 1 papers
- BDKRB2: score 0.30; CTD; 1 papers
- CALD1 (caldesmon 1): score 0.30; CTD; 1 papers
- RUNX2: score 0.30; CTD; 1 papers
- CD3E: score 0.30; CTD; 1 papers
- CD5: score 0.30; CTD; 1 papers
- ABCC2: score 0.30; CTD; 1 papers
- HAPLN1: score 0.30; CTD; 1 papers
- GSDME: score 0.30; CTD; 1 papers
- F2: score 0.30; CTD; 1 papers
- GART: score 0.30; CTD; 1 papers
- HOXD11: score 0.30; CTD; 1 papers
- IRF8 (interferon regulatory factor 8): score 0.30; CTD; 1 papers
- ITGA6: score 0.30; CTD; 1 papers
- LCN2: score 0.30; CTD; 1 papers
- MARCKS: score 0.30; CTD; 1 papers
- RAB8A: score 0.30; CTD; 1 papers
- PLEK: score 0.30; CTD; 1 papers
- POU3F1: score 0.30; CTD; 1 papers
- PSG5 (pregnancy specific beta-1-glycoprotein 5): score 0.30; CTD; 1 papers
- PTK2: score 0.30; CTD; 1 papers
- RAP2A: score 0.30; CTD; 1 papers
- CXCL6: score 0.30; CTD; 1 papers
- TLE3: score 0.30; CTD; 1 papers
- TMPO: score 0.30; CTD; 1 papers
- TNFAIP2: score 0.30; CTD; 1 papers
- TFPI2: score 0.30; CTD; 2 papers
- SLC25A12: score 0.30; CTD; 1 papers
- ABCG2: score 0.30; CTD; 1 papers
- MAB21L2: score 0.30; CTD; 1 papers
- TXNIP: score 0.30; CTD; 1 papers
- LY96: score 0.30; CTD; 1 papers
- DDIT4: score 0.30; CTD; 1 papers
- GIN1: score 0.30; CTD; 1 papers
- BAIAP2L1: score 0.30; CTD; 1 papers
- COXFA4L2: score 0.30; CTD; 1 papers
- ST6GALNAC5: score 0.30; CTD; 2 papers
- MGARP: score 0.30; CTD; 1 papers
- B3GNT9: score 0.30; CTD; 1 papers
- RGMB: score 0.30; CTD; 1 papers
